Organism: Rattus norvegicus
Source: Gene Ontology annotations
Aspect: cellular component
Further genes annotated only to more specific terms: 656
Evidence codes: EXP inferred from experiment; IBA biological aspect of ancestor; IDA direct assay; IEA electronic annotation; ISO sequence orthology; ISS sequence or structural similarity; TAS traceable author statement

Genes annotated directly (82):
- Abcb11 (ATP binding cassette subfamily B member 11): located in, IDA PMID:11113123; IEA
- Adcy5 (adenylate cyclase 5): located in, IDA PMID:17010343
- Adcy6 (adenylate cyclase 6): located in, IDA PMID:17010343
- Adcyap1r1 (ADCYAP receptor type I): located in, IDA PMID:19416476
- Adrb2 (adrenoceptor beta 2): located in, IDA PMID:12932836
- Apoe (apolipoprotein E): located in, IDA PMID:2493483
- Arhgap27 (Rho GTPase activating protein 27): located in, IDA PMID:15147912
- Arpc5 (actin related protein 2/3 complex, subunit 5): located in, IDA PMID:17959830
- Arrb1 (arrestin, beta 1): located in, IDA PMID:25016018
- Arrb2 (arrestin, beta 2): located in, IDA PMID:14757828; IDA PMID:25016018
- Arsa (arylsulfatase A): located in, IDA PMID:15503159
- Atp1a1 (ATPase Na+/K+ transporting subunit alpha 1): located in, IDA PMID:16893515
- Atp1a2 (ATPase Na+/K+ transporting subunit alpha 2): located in, IDA PMID:16893515
- Atp6v0d2 (ATPase H+ transporting V0 subunit D2): located in, IDA PMID:16192400; IEA
- Bace1 (beta-secretase 1): is active in, IBA | located in, IDA PMID:10531052; ISS; IEA; ISO
- Bace2 (beta-secretase 2): is active in, IBA | located in, ISS; IEA
- Cckar (cholecystokinin A receptor): located in, IDA PMID:9169450
- Ccr3 (C-C motif chemokine receptor 3): located in, IDA PMID:12004163
- Ccr5 (C-C motif chemokine receptor 5): located in, IDA PMID:12004163; ISO
- Cd164 (CD164 molecule): located in, IDA PMID:10620506; ISO
- Clcn5 (Cl-/H+ antiporter 5): located in, IDA PMID:9815133; IEA; ISO
- Cln3 (CLN3 lysosomal/endosomal transmembrane protein, battenin): located in, IDA PMID:15240864
- Ctse (cathepsin E): is active in, IBA | located in, IDA PMID:9572291; IEA; ISO
- Cxcr4 (C-X-C motif chemokine receptor 4): located in, IDA PMID:16952464
- Cyth2 (cytohesin 2): is active in, ISO
- Dnm2 (dynamin 2): located in, IDA PMID:12802072; ISS; IEA; ISO
- Egfr (epidermal growth factor receptor): located in, IDA PMID:21172338; ISO
- Exoc4 (exocyst complex component 4): located in, IDA PMID:16478790
- Fshr (follicle stimulating hormone receptor): located in, IDA PMID:12907758
- Gcgr (glucagon receptor): located in, IDA PMID:17010343
- Gfra1 (GDNF family receptor alpha 1): located in, EXP PMID:23333276; IEA
- Git1 (GIT ArfGAP 1): located in, IDA PMID:18523162
- Gja1 (gap junction protein, alpha 1): located in, IDA PMID:19808888
- Gnas (GNAS complex locus): located in, IDA PMID:17010343
- Golph3 (golgi phosphoprotein 3): located in, IDA PMID:16236792; IEA
- Grb14 (growth factor receptor bound protein 14): located in, IDA PMID:18657188; IDA PMID:19834685
- Igf2r (insulin-like growth factor 2 receptor): located in, IDA PMID:15033478; IEA; ISO
- Insr (insulin receptor): located in, IDA PMID:15665515; IEA
- Kcna2 (potassium voltage-gated channel subfamily A member 2): located in, EXP PMID:19403695; IEA
- Kcnj11 (potassium inwardly-rectifying channel, subfamily J, member 11): located in, IDA PMID:20971764
- L1cam (L1 cell adhesion molecule): located in, IDA PMID:18299352; TAS
- Lamp2 (lysosome associated membrane protein 2): located in, IDA PMID:16085051; IEA
- Lhcgr (luteinizing hormone/choriogonadotropin receptor): located in, IDA PMID:10847593
- Lrp1 (LDL receptor related protein 1): located in, IDA PMID:14701798
- Lrp2 (LDL receptor related protein 2): located in, IDA PMID:17063000; IEA; ISO
- Mamdc4 (MAM domain containing 4): located in, IDA PMID:7829488
- Ms4a2 (membrane spanning 4-domains A2): located in, IDA PMID:11101638
- Myh9 (myosin, heavy chain 9): located in, IDA PMID:19340093
- Nsg1 (neuronal vesicle trafficking associated 1): located in, IDA PMID:18299352; IDA PMID:28874679; IEA; ISO
- Nsg2 (neuronal vesicle trafficking associated 2): located in, IDA PMID:28874679
- Pak3 (p21 (RAC1) activated kinase 3): located in, IDA PMID:12890786
- Pi4k2a (phosphatidylinositol 4-kinase type 2 alpha): is active in, IBA | located in, IDA PMID:21998198; IEA; ISO
- Picalm (phosphatidylinositol binding clathrin assembly protein): located in, IDA PMID:18842885
- Ptprf (protein tyrosine phosphatase, receptor type, F): located in, IDA PMID:16269466
- Ptprn (protein tyrosine phosphatase, receptor type, N): located in, IDA PMID:8641276; IEA
- Rab35 (RAB35, member RAS oncogene family): located in, EXP PMID:23572513; IEA; ISO
- Rab5a (RAB5A, member RAS oncogene family): located in, IDA (part of hippocampal neuron; part of axon terminus; part of hippocampal neuron; part of dendrite) PMID:8043272; ISO
- Rab5al1 (Rab5a, member RAS oncogene family-like 1): located in, IDA (part of hippocampal neuron; part of axon terminus; part of hippocampal neuron; part of dendrite) PMID:8043272; ISO
- Rassf9 (Ras association domain family member 9): located in, IDA PMID:9837933; IEA; ISO
- Sec31a (SEC31 homolog A, COPII component): located in, IDA PMID:7536673
- Slc1a1 (solute carrier family 1 member 1): located in, IDA PMID:17868307
- Slc2a2 (solute carrier family 2 member 2): located in, IDA PMID:15665515
- Slc2a4 (solute carrier family 2 member 4): located in, IDA PMID:12450403; IEA; ISO
- Slc34a1 (solute carrier family 34 member 1): located in, IDA PMID:16514432
- Slc6a5 (solute carrier family 6 member 5): located in, IDA PMID:12091465
- Slc6a9 (solute carrier family 6 member 9): located in, IDA PMID:12091465
- Snap25 (synaptosome associated protein 25): located in, IDA PMID:16481393
- Snx10 (sorting nexin 10): is active in, IBA | located in, IEA
- Snx5 (sorting nexin 5): is active in, IBA | located in, IDA PMID:16487940; IEA; ISO
- Snx6 (sorting nexin 6): located in, IDA PMID:18523162; IEA; ISO
- Spast (spastin): colocalizes with, ISS | located in, IEA; ISO
- Sptbn2 (spectrin, beta, non-erythrocytic 2): located in, IDA PMID:12411436
- Stx7 (syntaxin 7): located in, IDA PMID:11786915; IEA; ISO
- Tgoln2 (trans-golgi network protein 2): located in, TAS PMID:9693371; ISO
- Ticam1 (TIR domain containing adaptor molecule 1): is active in, ISO | located in, IEA
- Ticam2 (TIR domain containing adaptor molecule 2): is active in, IBA; ISO | located in, ISO
- Tom1l2 (target of myb1 like 2 membrane trafficking protein): is active in, IBA | located in, IEA
- Traf3 (Tnf receptor-associated factor 3): is active in, IEA; ISO | located in, IEA; ISO
- Tsg101 (tumor susceptibility 101): located in, IDA PMID:14761944; ISO
- Ubxn6 (UBX domain protein 6): located in, ISO | part of, IEA
- Vps16 (VPS16 core subunit of CORVET and HOPS complexes): located in, IDA PMID:14668490; IEA
- Vps26c (VPS26 endosomal protein sorting factor C): is active in, IBA | located in, IEA

Genes annotated directly: located in, IEA (31):
Arfgef2 Hmgb1l2 Atp6v0d1 Fyco1 Mvb12a Mib2 Tbc1d14 Vps8 Bloc1s6 Cts7l1 Flt1 Stmn2 LOC134485624 Znrf2 Ehbp1 Vamp4 Arap1 Chmp3 Wipi1 Pcsk9 Tlr8 Fgfr4 Zfyve21 Sla Clec18a
Snx4 LOC134483981 Ehbp1l1 AABR07035218.1 Atp7a Gpc1

Genes annotated directly: located in, ISO (89):
- Entr1l2
- Snx2 (sorting nexin 2)
- Myo6 (myosin VI)
- Stx4 (syntaxin 4)
- Myo1b (myosin Ib)
- Leprot (leptin receptor overlapping transcript)
- Entr1
- Rhoa (ras homolog family member A)
- Clcn3 (Cl-/H+ antiporter 3)
- Anxa2 (annexin A2)
- Pld1 (phospholipase D1)
- Myo1c (myosin 1C)
- Myo1d (myosin ID)
- Cblif (cobalamin binding intrinsic factor)
- Grn (granulin precursor)
- Bdkrb2 (bradykinin receptor B2)
- Snx25 (sorting nexin 25)
- Vipas39 (VPS33B interacting protein, apical-basolateral polarity regulator, spe-39 homolog)
- Tf (transferrin)
- Plekhf1 (pleckstrin homology and FYVE domain containing 1)
- Scoc (short coiled-coil protein)
- Ociad2 (OCIA domain containing 2)
- Chmp2b (charged multivesicular body protein 2B)
- Ecpas (Ecm29 proteasome adaptor and scaffold)
- Dgkq (diacylglycerol kinase, theta)
- Kif16b (kinesin family member 16B)
- Cltc (clathrin heavy chain)
- Ace (angiotensin I converting enzyme)
- Nox1 (NADPH oxidase 1)
- Gpr15 (G protein-coupled receptor 15)
- Tgfb2 (transforming growth factor, beta 2)
- Magel2 (MAGE family member L2)
- Calcrl (calcitonin receptor like receptor)
- Vopp1 (VOPP1 WW domain binding protein)
- Arrdc4 (arrestin domain containing 4)
- Osbpl1a (oxysterol binding protein-like 1A)
- Wdfy2 (WD repeat and FYVE domain containing 2)
- Hpse (heparanase)
- Lamp1 (lysosome associated membrane protein 1)
- Atg9a (autophagy related 9A)
- Rab11fip3 (RAB11 family interacting protein 3)
- Entr1l1
- Slc9a6 (solute carrier family 9 member A6)
- Ldlr (low density lipoprotein receptor)
- Commd1 (copper metabolism domain containing 1)
- Marchf8 (membrane associated ring-CH-type finger 8)
- Chmp4b (charged multivesicular body protein 4B)
- Washc1 (WASH complex subunit 1)
- Washc2c (WASH complex subunit 2C)
- Thsd1 (thrombospondin type 1 domain containing 1)
- Anxa1 (annexin A1)
- Astn2 (astrotactin 2)
- Atp6v0b (ATPase H+ transporting V0 subunit B)
- Rab4a (RAB4A, member RAS oncogene family)
- Agap2 (ArfGAP with GTPase domain, ankyrin repeat and PH domain 2)
- Appl1 (adaptor protein, phosphotyrosine interacting with PH domain and leucine zipper 1)
- Arpc2 (actin related protein 2/3 complex, subunit 2)
- Abcg4 (ATP binding cassette subfamily G member 4)
- Snx27 (sorting nexin 27)
- Tjap1 (tight junction associated protein 1)
- Ccdc120 (coiled-coil domain containing 120)
- Nme4 (NME/NM23 nucleoside diphosphate kinase 4)
- Slc26a7 (solute carrier family 26 member 7)
- Rftn1 (raftlin lipid raft linker 1)
- Slc39a4 (solute carrier family 39 member 4)
- Kdr (kinase insert domain receptor)
- Gpr135 (G protein-coupled receptor 135)
- Tmem106b (transmembrane protein 106B)
- Ntrk2 (neurotrophic receptor tyrosine kinase 2)
- Rab7a (RAB7A, member RAS oncogene family)
- Ezr (ezrin)
- Stx8 (syntaxin 8)
- Vps33b
- Entr1l3
- Bsg (basigin)
- Folr1 (folate receptor alpha)
- Syt3 (synaptotagmin 3)
- Wdr72 (WD repeat domain 72)
- Hgs (hepatocyte growth factor-regulated tyrosine kinase substrate)
- Trak1 (trafficking kinesin protein 1)
- Myo1e (myosin IE)
- Ece1 (endothelin converting enzyme 1)
- Bet1l (Bet1 golgi vesicular membrane trafficking protein-like)
- Creg1 (cellular repressor of E1A-stimulated genes 1)
- Slc11a2 (solute carrier family 11 member 2)
- Rd3 (RD3 regulator of GUCY2D)
- Sytl4 (synaptotagmin-like 4)
- Marchf1 (membrane associated ring-CH-type finger 1)
- Tmem192 (transmembrane protein 192)

Genes annotated directly: located in, IEA; ISO (65):
Cdk2, Gigyf2, Prss16, Cubn, Sorl1, Abca1, Rufy1, Abcg1, Dysf, Tfrc, Cst7, Pdcd6, Ankfy1, Arf6, Sting1, Birc6, Fyn, Eea1, Rab21, Rnf13, Npc1, Rab11fip4, Znrf1, Kcnk1, Agtr1a,
Vma22, Stard3, App, Ehd1, Ykt6, Dgkh, Hmgb1, Vps28, Rps6kc1, Vps35, Cts7, Rnf167, Tlr7, Stard3nl, Rnf32, Cpne6, Fkbp15, Trim27, Atp6v0a4, M6pr, Vps37b, Cyba, Smpd1, Snx1, Grap2,
Rab5b, Prkcz, Becn1, Cdkn1b, Ocrl, Atp8a2, Avpr1a, Avpr2, Clta, Tlr9, Tom1, Rab11fip2, Vps4b, Appl2, Unc93b1

Genes annotated directly: located in, ISS; IEA; ISO (27):
Abcb6, Ackr3, Bin1, Cdh1, Flot1, Flot2, Gp2, Grb2, Itsn1, Laptm4b, Lpar1, Lrrk2, Marchf3, Mlc1, Pkn1, Prkci, Rnf112, Slc46a1, Snx17, Tbc1d12, Tmem184a, Tnfaip1, Tnk2, Tollip, Ubap1,
Ubr4, Vps36

Genes annotated directly: is active in, IBA (31):
Mycbpap, Dop1a, Epn2, Rab8b, Arrdc5, Rab3d, Rab8a, Vps26b, Atp9b, Pi4k2b, Snx32, Rab3b, Epn1, Rab3c, Rab26, Vamp7, Rab37, Epn3, Pacsin2, Rab13, Rab12, Rab33a, Uvrag, Pik3c3, Pdcd6ip,
Vamp9, Vps18, Rab40b, Rab33b, Pacsin1, Stambp

Genes annotated directly: is active in, IBA | located in, ISS; ISO (4):
Vps26a, Ackr5, Rabep1, Clvs2

Genes annotated directly: is active in, IBA | located in, IEA; ISO (10):
Vps4a, Gpr61, Washc5, Rab5c, Steap2, Vps29, Vps11, Snx11, Astn1, Steap1

Genes annotated directly: is active in, IBA | located in, ISS; IEA; ISO (9):
Arrdc3 C9orf72 Clvs1 Exph5 Lrpap1 Ociad1 Ptpn23 Tmem175 Vps35l

Genes annotated directly: is active in, IBA | located in, ISO (7):
Ap1ar, Gpr62, Rab3a, Steap3, Steap4, Tom1l1, Washc4

Genes annotated directly: located in, ISS; IEA (4):
- Oprm1 (opioid receptor, mu 1)
- S1pr1 (sphingosine-1-phosphate receptor 1)
- Ccdc22 (CCC complex scaffolding subunit CCDC22)
- Cd74 (CD74 molecule)

Genes annotated directly: located in, ISS; ISO (5):
- Atp6v1e1 (ATPase H+ transporting V1 subunit E1)
- Rab10 (RAB10, member RAS oncogene family)
- Cav1 (caveolin 1)
- Tgfbr1 (transforming growth factor, beta receptor 1)
- Abca2 (ATP binding cassette subfamily A member 2)

GO term: endosome
A vacuole to which materials ingested by endocytosis are delivered.
Identifier: GO:0005768
Parent terms: is a cytoplasmic vesicle; part of endomembrane system
Child terms with annotated genes: early endosome (422); late endosome (317); endosome membrane (495); endosome lumen (11); CORVET complex (7); endolysosome (19); ESCRT complex (31); pinosome (8); recycling endosome (212); tubular endosome (5); sorting endosome (7); presynaptic endosome (13); postsynaptic endosome (27); endosomal intralumenal vesicle (8); TRAPPII protein complex (6)
